Organism: Drosophila melanogaster
Source: Alliance of Genome Resources curated wild-type expression

Genes expressed here (7):
- CG2162 (uncharacterized protein): (adult stage, in situ reporter) PMID:20139975
- ey (eyeless): (adult stage, in situ reporter) PMID:20139975
- Gad1 (Glutamic acid decarboxylase 1): (adult stage, in situ reporter) PMID:25739502
- kra (krasavietz): (adult stage, in situ reporter) PMID:20139975
- Lcch3 (Ligand-gated chloride channel homolog 3): (adult stage, in situ reporter) PMID:20139975
- nan (nanchung): (adult stage, in situ reporter) PMID:20139975
- Sxl (Sex lethal): (adult stage, in situ reporter) PMID:19055770

Structure: GABAergic local interneuron of the adult antennal lobe
A GABAergic local interneuron of the adult antennal lobe. The majority of the local interneurons of the adult antennal lobe fall into this class.
Identifier: FBbt:00007402
Synonyms: GABAergic adult AL LN
Parent terms: is a adult antennal lobe local neuron; is a adult GABAergic neuron
